ADORA1 (Homo sapiens): relations recorded in curated interaction databases

ADORA1 interacts with ADA (BioGRID/HPRD) [PMID 9247966, 12150791]; ADORA2A (IntAct) [PMID 16481441]; ADRB1 (IntAct) [PMID 23291003]; ADRB2 (IntAct) [PMID 23291003]; ATXN1L (BioGRID) [PMID 16713569]; BRI3BP (BioGRID) [PMID 33961781]; DRD1 (IntAct/BioGRID/HPRD) [PMID 10890919]; EGFR (BioGRID) [PMID 25661317]; EPB41L2 (HPRD) [PMID 12974671]; GNAI2 (BioGRID/HPRD) [PMID 11369591]; GNAO1 (HPRD) [PMID 10521440]; GNAS (HPRD) [PMID 10521440]; GNAZ (HPRD) [PMID 9166747]; GRM1 (BioGRID/HPRD) [PMID 11278325]; HNRNPH1 (BioGRID) [PMID 26760575]; NPLOC4 (BioGRID) [PMID 33961781]; P2RY1 (BioGRID/HPRD) [PMID 11390975]; PELI3 (BioGRID) [PMID 33961781]; SNF8 (IntAct/BioGRID) [PMID 21988832]; SORBS3 (BioGRID) [PMID 33961781]; TSHR (IntAct/BioGRID) [PMID 28298427]; UBAC2 (BioGRID) [PMID 33961781]; UFD1 (BioGRID) [PMID 33961781].